# nonphotosensitive trichothiodystrophy 5

Organism: Homo sapiens
Source: Alliance of Genome Resources disease annotations
Evidence codes: IAGP association of genotype and phenotype

A nonphotosensitive trichothiodystrophy characterized by sparse and brittle hair, facial dysmorphism, global developmental delays, growth deficiency, hypogonadism, and structural brain abnormalities that has material basis in hemizygous mutation in the RNF113A gene on chromosome Xq24.

Associated genes (1):
- RNF113A (ring finger protein 113A): implicated, IAGP

Identifier: DOID:0111868
Synonyms: RNF113A-RELATED CONDITION; TTD5
Parent terms: is a X-linked dominant disease; is a nonphotosensitive trichothiodystrophy
